Unfavorable prognostic genes in Kidney Renal Clear Cell Carcinoma (TCGA) (part 2 of 2)
Homo sapiens, Human Protein Atlas

Genes, continued:
- ROM1: (potential, p 1.54e-4)
- LTO1 (LTO1 maturation factor of ABCE1): (potential, p 1.82e-4)
- SLC18A3 (solute carrier family 18 member A3): (potential, p 1.15e-5)
- PGF: (potential, p 7.33e-4)
- SRPX2 (sushi repeat containing protein X-linked 2): (potential, p 5.71e-8)
- MSC (musculin): (potential, p 2.61e-6)
- FASN: (potential, p 2.84e-4)
- ENSG00000268083: (potential, p 8.77e-4)
- CARD11: (potential, p 8.76e-4)
- CYBA: (potential, p 3.38e-4)
- CDRT4: (potential, p 2.44e-7)
- TRABD: (potential, p 1.95e-5)
- APOBEC3F (apolipoprotein B mRNA editing enzyme catalytic subunit 3F): (potential, p 8.12e-4)
- KISS1: (potential, p 1.05e-5)
- WDR90: (potential, p 2.50e-6)
- ENSG00000287856: (potential, p 3.55e-4)
- SAA2-SAA4: (validated, p 2.71e-8)
- RAPGEFL1: (potential, p 5.88e-9)
- ZNF692: (potential, p 2.68e-5)
- CPXM1: (potential, p 1.10e-5)
- VMAC: (potential, p 9.88e-4)
- ABCC10: (validated, p 1.27e-7)
- CEL: (potential, p 3.08e-6)
- GOLGA8B: (potential, p 6.66e-9)
- GAD1: (potential, p 7.41e-4)
- NKAIN4: (potential, p 1.53e-4)
- AGAP9: (potential, p 1.66e-6)
- ALG3: (validated, p 4.60e-6)
- RARRES2 (retinoic acid receptor responder 2): (potential, p 3.06e-4)
- SLC22A15: (potential, p 5.87e-4)
- KIFC1: (potential, p 2.39e-6)
- CTU2: (potential, p 5.72e-7)
- CEP131: (potential, p 2.58e-4)
- HSD11B1: (potential, p 2.18e-4)
- TACC3: (validated, p 1.11e-9)
- MBOAT7: (potential, p 3.15e-6)
- CCL13: (potential, p 5.04e-4)
- IGHG3: (potential, p 2.84e-4)
- KCNS1: (potential, p 2.09e-8)
- FAM90A1: (potential, p 3.06e-6)
- CD7: (potential, p 3.32e-4)
- DBI: (potential, p 7.46e-6)
- GAPDHS: (potential, p 1.27e-7)
- LY96: (potential, p 6.94e-6)
- NDUFAF8: (potential, p 4.05e-5)
- ERO1A: (potential, p 8.64e-4)
- SULT1A3: (potential, p 2.73e-4)
- ICAM1 (intercellular adhesion molecule 1): (potential, p 2.83e-4)
- TPX2: (validated, p 5.19e-9)
- HROB: (validated, p 5.77e-5)
- NCAPH: (potential, p 4.32e-8)
- MISFA: (potential, p 1.50e-4)
- ACTB: (potential, p 8.22e-5)
- THAP7: (potential, p 9.45e-4)
- ZNF404: (potential, p 4.61e-4)
- JAK3: (potential, p 1.36e-8)
- LAMTOR2: (potential, p 1.78e-7)
- CCDC57: (potential, p 5.86e-6)
- GPR68: (potential, p 5.97e-4)
- PDGFRL: (potential, p 5.78e-9)
- TGM1: (potential, p 6.18e-5)
- AP5Z1: (potential, p 3.61e-7)
- EXO1: (validated, p 1.55e-4)
- SRD5A3: (potential, p 9.45e-9)
- ADAMTS10: (potential, p 4.90e-5)
- LRRC15 (leucine rich repeat containing 15): (potential, p 1.74e-5)
- SLC19A1: (validated, p 2.71e-6)
- ZNF385D: (potential, p 7.44e-4)
- CPNE7: (potential, p 4.02e-9)
- DEPDC1B: (validated, p 4.79e-6)
- RHOF: (potential, p 4.37e-4)
- CSTF3: (potential, p 8.34e-4)
- CCNF: (validated, p 2.95e-9)
- CDC45: (validated, p 1.84e-10)
- SSBP4: (potential, p 2.19e-6)
- UQCC2: (potential, p 5.26e-5)
- VENTX (VENT homeobox): (validated, p 2.92e-4)
- SLC2A6: (potential, p 9.84e-9)
- SLC12A8: (potential, p 5.75e-8)
- PAM16: (potential, p 1.71e-5)
- BDKRB1: (validated, p 9.01e-4)
- MEI1: (potential, p 6.26e-4)
- MPG (N-methylpurine DNA glycosylase): (validated, p 3.91e-4)
- BOP1: (potential, p 4.96e-5)
- SLC25A19 (solute carrier family 25 member 19): (potential, p 9.37e-6)
- KIF18B: (validated, p 1.10e-11)
- LRCH4: (potential, p 7.17e-5)
- TPD52L2: (potential, p 6.27e-4)
- MFAP2: (potential, p 3.94e-4)
- PPP1R14B (protein phosphatase 1 regulatory inhibitor subunit 14B): (validated, p 4.33e-8)
- NPIPB7: (potential, p 1.02e-4)
- PFDN2: (validated, p 3.33e-7)
- KIF18A: (validated, p 5.56e-8)
- FTH1: (potential, p 1.19e-4)
- FAM228B: (potential, p 2.31e-5)
- CLMP (CXADR like cell adhesion molecule): (validated, p 1.14e-8)
- NEK2: (validated, p 1.77e-7)
- ZDHHC11: (potential, p 1.89e-5)
- CCDC14: (potential, p 2.70e-5)
- NPTX2 (neuronal pentraxin 2): (potential, p 1.88e-5)
- HOXC11: (potential, p 7.79e-4)
- PLIN3: (validated, p 6.78e-6)
- PRC1 (protein regulator of cytokinesis 1): (potential, p 4.71e-9)
- C1QTNF6: (potential, p 4.16e-8)
- MLPH: (potential, p 5.60e-4)
- SFN (stratifin): (potential, p 8.44e-5)
- DUSP23 (dual specificity phosphatase 23): (potential, p 4.55e-5)
- FNBP4: (potential, p 6.38e-4)
- SAXO4: (potential, p 1.25e-8)
- TLCD1: (potential, p 1.29e-10)
- PGAM2: (potential, p 1.85e-5)
- KMT2B (lysine methyltransferase 2B): (potential, p 8.15e-6)
- TRIM47 (tripartite motif containing 47): (potential, p 1.68e-7)
- TFPI2: (validated, p 3.87e-5)
- VKORC1 (vitamin K epoxide reductase complex subunit 1): (validated, p 5.99e-5)
- STAC3 (SH3 and cysteine rich domain 3): (potential, p 1.15e-5)
- CCL26: (potential, p 5.34e-4)
- NRN1L: (potential, p 1.38e-5)
- PLEKHG4: (potential, p 4.52e-6)
- MARS1: (potential, p 4.36e-7)
- PTX3: (potential, p 3.77e-7)
- G0S2: (potential, p 4.14e-4)
- MAT1A: (validated, p 6.75e-6)
- IMPDH1: (validated, p 2.02e-5)
- GOLGA6L4: (potential, p 2.37e-7)
- HMMR: (validated, p 6.62e-6)
- GABRP: (potential, p 3.22e-4)
- PRELID3A: (potential, p 5.65e-4)
- SLC35E3 (solute carrier family 35 member E3): (potential, p 4.24e-5)
- TBX15: (potential, p 4.23e-4)
- MIIP (migration and invasion inhibitory protein): (potential, p 1.68e-5)
- NPIPA7: (potential, p 3.96e-6)
- NPM3: (validated, p 2.02e-6)
- RAD51: (validated, p 8.79e-6)
- MXRA8: (potential, p 1.14e-4)
- C19orf53 (chromosome 19 open reading frame 53): (potential, p 3.30e-5)
- LCN2: (potential, p 7.35e-5)
- RRAS: (potential, p 1.11e-6)
- SPEG: (potential, p 5.74e-6)
- PKP3: (validated, p 3.40e-9)
- L1CAM: (validated, p 7.43e-6)
- SAPCD2: (potential, p 2.36e-5)
- APLP1: (validated, p 6.21e-5)
- SERF2: (potential, p 3.07e-5)
- APOBEC3H: (potential, p 7.72e-4)
- HMGN3: (potential, p 1.57e-4)
- CDK1: (validated, p 1.67e-4)
- KCNMB3: (validated, p 3.01e-9)
- H4C5: (potential, p 4.02e-4)
- OIP5: (validated, p 1.19e-4)
- FOXM1: (validated, p 7.50e-8)
- IL1R2: (potential, p 3.74e-4)
- C1R: (potential, p 3.06e-7)
- HM13: (validated, p 9.90e-4)
- DLGAP5: (validated, p 5.92e-6)
- MLLT11: (potential, p 7.69e-9)
- ATP5MF (ATP synthase membrane subunit f): (potential, p 1.56e-4)
- PDCD5: (validated, p 3.17e-10)
- ANKDD1A: (potential, p 7.50e-4)
- AIM2: (potential, p 1.23e-5)
- NCLN: (potential, p 3.38e-4)
- TOP2A: (validated, p 1.23e-10)
- ZNF706: (potential, p 7.48e-4)
- HJURP: (validated, p 2.25e-12)
- BRICD5: (potential, p 5.42e-7)
- PILRB: (potential, p 6.45e-5)
- DESI1: (potential, p 3.75e-4)
- BORA: (validated, p 2.05e-5)
- BUB1B: (validated, p 4.04e-8)
- TMEM145: (potential, p 2.17e-6)
- KRTCAP2: (potential, p 2.83e-7)
- KLHL17: (potential, p 3.77e-5)
- CYP2E1: (potential, p 2.08e-4)
- GPSM2: (validated, p 6.89e-4)
- HNRNPA2B1: (potential, p 1.01e-5)
- JPT1: (validated, p 2.16e-7)
- CKAP4: (validated, p 3.91e-9)
- NPEPL1: (potential, p 8.45e-8)
- FMNL1: (potential, p 4.12e-4)
- EBI3 (Epstein-Barr virus induced 3): (potential, p 3.66e-4)
- F2: (validated, p 1.23e-6)
- MT-ND4L: (potential, p 1.66e-4)
- PALB2: (potential, p 5.57e-4)
- SOWAHD: (potential, p 5.71e-4)
- DOK3: (potential, p 8.04e-5)
- SOCS1: (potential, p 2.56e-6)
- ARHGAP4: (potential, p 1.75e-4)
- GALNT2: (validated, p 3.50e-4)
- SAA1: (validated, p 1.81e-10)
- CENPO: (validated, p 1.68e-5)
- C1orf53 (chromosome 1 open reading frame 53): (validated, p 2.36e-8)
- MAPK15: (potential, p 3.25e-5)
- PLGLB1: (potential, p 4.51e-5)
- PAXX (PAXX non-homologous end joining factor): (potential, p 5.28e-5)
- RELT: (potential, p 4.20e-4)
- IGHV3-30: (potential, p 7.69e-4)
- VMO1: (potential, p 3.62e-8)
- CENPF: (validated, p 5.29e-6)
- PTCH2: (potential, p 8.83e-4)
- BOLA3: (potential, p 9.14e-5)
- ADTRP: (potential, p 3.05e-4)
- SMCO3: (potential, p 1.58e-4)
- SLC6A16: (potential, p 7.78e-6)
- PKMYT1: (validated, p 2.32e-9)
- LAT: (potential, p 1.29e-5)
- PDAP1: (potential, p 2.11e-4)
- S100A13: (potential, p 3.98e-5)
- BOLA2B: (validated, p 8.29e-8)
- CLIP4: (potential, p 2.69e-4)
- TNFSF14: (potential, p 8.76e-9)
- ITIH2 (inter-alpha-trypsin inhibitor heavy chain 2): (potential, p 2.16e-4)
- GOLGA8A (golgin A8 family member A): (potential, p 1.79e-5)
- ISG20: (potential, p 3.62e-4)
- SNRNP35: (potential, p 7.25e-4)
- AKR1B10: (validated, p 5.83e-8)
- NOPCHAP1: (validated, p 2.67e-7)
- UBE2T: (potential, p 4.08e-5)
- BACE2: (validated, p 3.45e-5)
- SIX5: (potential, p 2.23e-7)
- CCNA2: (validated, p 6.09e-7)
- LRP8: (validated, p 1.69e-9)
- R3HDM4: (validated, p 2.91e-5)
- GTF3C3: (potential, p 1.17e-4)
- TMEM45A: (potential, p 5.43e-4)
- FKBP11: (validated, p 9.53e-9)
- HAMP: (validated, p 1.05e-5)
- ATP6V1C2: (potential, p 2.74e-10)
- LPAR2: (potential, p 2.66e-7)
- SNRPF: (potential, p 3.94e-4)
- CLK2: (potential, p 2.83e-4)
- SFSWAP: (potential, p 8.76e-4)
- SYCE1L: (validated, p 3.40e-8)
- PI3: (potential, p 9.52e-10)
- NPIPB11: (potential, p 2.49e-6)
- MIA: (potential, p 7.89e-7)
- SPAG17: (potential, p 3.40e-4)
- ASPHD2: (potential, p 1.16e-4)
- PPFIA3: (potential, p 9.89e-5)
- MS4A14: (potential, p 2.91e-4)
- MAPK8IP3: (potential, p 2.27e-6)
- TRNP1: (potential, p 1.10e-5)
- EXOSC1: (potential, p 1.49e-6)
- MKI67: (potential, p 3.53e-5)
- SLN: (potential, p 8.44e-7)
- BIRC5: (validated, p 3.12e-10)
- ZC3H3 (zinc finger CCCH-type containing 3): (potential, p 3.90e-7)
- IL4I1: (potential, p 9.89e-4)
- RBM33: (potential, p 7.32e-4)
- ZNF724: (potential, p 3.80e-5)
- SCO2: (potential, p 9.11e-4)
- LGALS1: (validated, p 3.26e-5)
- RASSF7: (potential, p 4.08e-4)
- IRAK1: (potential, p 8.36e-4)
- H2BC18: (validated, p 8.16e-4)
- ADORA2B: (potential, p 3.29e-11)
- RAC3: (potential, p 6.22e-5)
- ABTB3: (validated, p 2.40e-6)
- PLEKHF1: (potential, p 2.70e-5)
- HSH2D: (validated, p 7.29e-7)
- CEACAM21: (potential, p 9.85e-4)
- SPIB: (potential, p 3.45e-6)
- TRPV2: (potential, p 6.43e-4)
- ABCB9: (validated, p 6.10e-7)
- MAP3K8: (potential, p 7.94e-5)
- FAM156B: (potential, p 5.66e-11)
- GJB2: (potential, p 5.80e-5)
- SERPINA3: (validated, p 2.70e-10)
- NPIPA1: (potential, p 4.39e-5)
- TPST2: (potential, p 3.71e-6)
- ARHGAP22: (potential, p 1.84e-4)
- CCDC88B: (potential, p 1.23e-6)
- NUDT17: (potential, p 4.58e-9)
- C1QTNF1: (potential, p 2.91e-5)
- CAPZA1: (potential, p 5.25e-5)
- C1S: (potential, p 1.67e-5)
- CDCA5: (validated, p 1.23e-7)
- EEF1AKMT4: (validated, p 1.89e-4)
- GPR137: (potential, p 4.25e-6)
- PMAIP1: (potential, p 8.62e-6)
- UBE2C: (validated, p 1.67e-13)
- CRIPTO: (potential, p 3.77e-4)
- IGFBP1: (potential, p 9.24e-7)
- SLC12A5: (validated, p 2.79e-10)
- S100G (S100 calcium binding protein G): (potential, p 1.55e-5)
- IL34: (potential, p 3.79e-4)
- RNF166: (potential, p 1.32e-4)
- VSIG4: (potential, p 6.15e-4)
- AGAP2: (potential, p 1.32e-5)
- BIN3: (potential, p 9.07e-4)
- ANKRD40CL: (potential, p 5.25e-4)
- GNG4: (potential, p 4.47e-4)
- CDCA7: (potential, p 1.16e-7)
- PTTG1: (validated, p 4.09e-12)
- IDUA (alpha-L-iduronidase): (potential, p 7.00e-5)
- DLK2: (potential, p 1.12e-5)
- CCR10: (potential, p 2.30e-4)
- PPM1N: (potential, p 4.63e-6)
- CIB1: (potential, p 8.40e-5)
- BAIAP2L1: (validated, p 1.69e-6)
- GSDMB (gasdermin B): (potential, p 2.25e-11)
- MYO9B: (potential, p 7.05e-4)
- IL20RB (interleukin 20 receptor subunit beta): (validated, p 2.22e-9)
- PYCR1: (validated, p 5.68e-10)
- ADAM12: (validated, p 2.02e-5)
- KHDC4: (potential, p 7.60e-5)
- H2BC8: (potential, p 4.82e-5)
- NME4: (validated, p 6.14e-7)
- PSME2 (proteasome activator subunit 2): (potential, p 7.74e-4)
- MRPS15: (potential, p 2.50e-4)
- HESX1: (potential, p 3.18e-5)
- ZNF18: (potential, p 9.86e-6)
- LCAT: (potential, p 7.62e-4)
- LBP: (validated, p 1.81e-6)
- TLCD3B: (potential, p 1.03e-5)
- MMP19: (potential, p 7.93e-5)
- TSSK3: (potential, p 6.31e-4)
- EGFL6: (validated, p 9.56e-4)
- BANF1: (validated, p 6.39e-5)
- CDC20: (validated, p 7.80e-14)
- AP1G2: (potential, p 2.50e-4)
- UHRF1: (validated, p 1.02e-6)
- CDC6: (validated, p 6.41e-4)
- CCNE1: (validated, p 4.68e-5)
- MELTF: (potential, p 1.88e-10)
- LBHD1: (potential, p 1.59e-4)
- NME2: (validated, p 5.08e-5)
- P3H1: (potential, p 4.25e-4)
- FAM20A: (potential, p 3.56e-7)
- SMIM22: (potential, p 2.69e-4)
- KIF2C: (potential, p 1.25e-7)
- CCDC28B: (potential, p 4.71e-4)
- NUMBL: (validated, p 4.95e-9)
- CNPY3: (potential, p 3.29e-4)
- FAAP24: (validated, p 1.68e-8)
- PLAUR (plasminogen activator, urokinase receptor): (potential, p 1.24e-6)
- ENSG00000283149: (potential, p 2.85e-5)
- DHRS2: (potential, p 8.70e-5)
- TNNT1: (validated, p 1.67e-15)
- PLCXD1: (potential, p 3.89e-4)
- SFTPB: (potential, p 6.27e-5)
- KIF20A: (validated, p 8.01e-11)
- SBNO2: (potential, p 3.37e-4)
- PRAME: (validated, p 4.96e-7)
- TLCD2: (potential, p 3.94e-4)
- MT2A: (potential, p 2.54e-5)
- GABBR1: (potential, p 7.31e-7)
- XPO6: (validated, p 5.67e-9)
- YIF1B: (potential, p 8.79e-4)
- ICAM4: (potential, p 2.09e-5)
- DNAJC12: (potential, p 3.34e-6)
- MELK: (validated, p 3.31e-6)
- CLHC1: (potential, p 6.76e-4)
- LOXL1: (validated, p 3.76e-5)
- COL9A2: (potential, p 2.06e-4)
- PSMB3 (proteasome 20S subunit beta 3): (potential, p 2.82e-4)
- PRP4K: (potential, p 4.25e-4)
- ENSG00000265303: (potential, p 1.26e-6)
- CLIC3: (validated, p 1.32e-4)
- ARTN: (potential, p 1.81e-8)
- DERL3: (potential, p 1.15e-4)
- IGHV3OR16-9: (potential, p 3.73e-4)
- MXD3: (validated, p 1.01e-13)
- ERFE: (validated, p 2.34e-5)
- ZNF579: (potential, p 6.19e-5)
- SHCBP1: (validated, p 1.94e-6)
- RNF175: (potential, p 1.76e-5)
- H2AC20: (potential, p 9.11e-7)
- CYP2C9: (validated, p 5.42e-6)
- PNKP: (potential, p 1.12e-4)
- LENG8: (potential, p 4.99e-6)
- COX19: (potential, p 2.94e-4)
- PLP2: (potential, p 1.70e-5)
- SSC5D: (potential, p 8.93e-4)
- HGS: (potential, p 1.04e-6)
- SLC50A1 (solute carrier family 50 member 1): (validated, p 2.12e-5)
- TXNDC17: (validated, p 3.83e-4)
- SH2D2A: (potential, p 3.52e-4)
- ZNF668 (zinc finger protein 668): (potential, p 1.29e-4)
- PLOD2: (validated, p 1.57e-8)
- PTPRN: (potential, p 3.57e-4)
- NFKBIZ: (potential, p 3.74e-7)
- CBX8: (potential, p 6.24e-5)
- SETD6: (potential, p 3.33e-5)
- EIF4EBP1: (potential, p 6.97e-8)
- ETV6: (potential, p 4.64e-5)
- CAPN10: (potential, p 9.32e-8)
- TPSG1: (potential, p 3.42e-4)
- SLC25A37: (potential, p 2.74e-6)
- CCBE1: (potential, p 2.17e-4)
- PYCARD: (potential, p 2.18e-5)
- MILR1: (potential, p 2.39e-4)
- KIF4A: (validated, p 5.64e-8)
- MAGED4B: (validated, p 1.28e-4)
- CABYR: (potential, p 1.86e-6)
- IGFLR1: (potential, p 1.02e-5)
- PTPN2: (potential, p 3.38e-4)
- REEP6: (potential, p 2.97e-4)
- PODXL2: (potential, p 4.91e-4)
- CHN1: (potential, p 7.59e-4)
- SLC26A6: (potential, p 8.94e-7)
- CPZ: (potential, p 1.49e-4)
- RPS20: (potential, p 5.55e-4)
- SMUG1: (potential, p 8.65e-5)
- TMEM74B: (potential, p 1.03e-5)
- TRIM73: (potential, p 8.94e-6)
- OSBPL7: (potential, p 3.52e-4)
- MCTS1: (validated, p 6.91e-5)
- DTYMK: (validated, p 2.35e-4)
- RBCK1: (potential, p 7.42e-5)
- RCC1: (validated, p 9.65e-5)
- PEDS1: (validated, p 2.52e-7)
- EFNA3: (potential, p 1.45e-4)
- NUSAP1: (validated, p 7.02e-8)
- TMEM44: (validated, p 7.57e-6)
- TUBA1C: (validated, p 3.62e-5)
- MMP9 (matrix metallopeptidase 9): (potential, p 2.61e-4)
- NOP2: (potential, p 7.71e-4)
- LRRN2: (potential, p 8.59e-4)
- CXCL5: (potential, p 2.93e-6)
- ABCA7: (potential, p 4.16e-6)
- LSAMP: (potential, p 8.18e-5)
- STX10: (potential, p 7.68e-5)
- SKA1: (potential, p 1.28e-9)
- VASN: (potential, p 7.50e-5)
- CMTM7: (potential, p 4.72e-5)
- DDIT3: (potential, p 9.20e-6)
- MMP23B: (potential, p 5.30e-6)
- SPHK1: (potential, p 1.77e-5)
- TMEM132A: (validated, p 1.72e-6)
- CHEK1: (validated, p 4.40e-4)
- GTPBP2: (potential, p 1.50e-10)
- ENSG00000241489: (potential, p 3.29e-5)
- ADH4: (potential, p 4.88e-5)
- KCNIP3 (potassium voltage-gated channel interacting protein 3): (potential, p 2.90e-4)
- SLPI: (potential, p 4.04e-9)
- NUF2: (validated, p 5.80e-13)
- BID: (potential, p 3.51e-5)
- GRAMD1A: (potential, p 5.73e-4)
- TTLL3: (potential, p 3.24e-7)
- TAF10 (TATA-box binding protein associated factor 10): (validated, p 1.02e-9)
- ZP3: (validated, p 6.74e-4)
- LRRTM4: (potential, p 4.32e-4)
- PLIN5 (perilipin 5): (potential, p 2.98e-4)
- ANGPTL8: (potential, p 1.46e-5)
- SPMIP1: (potential, p 1.24e-5)
- CACNB1 (calcium voltage-gated channel auxiliary subunit beta 1): (potential, p 3.79e-6)
- DLG5 (discs large MAGUK scaffold protein 5): (potential, p 2.33e-9)
- CTU1: (potential, p 3.22e-5)
- PAQR4: (validated, p 3.43e-4)
- TPRG1: (potential, p 2.12e-5)
- BRSK1: (potential, p 1.85e-4)
- HYOU1: (validated, p 1.25e-5)
- MT1X: (potential, p 8.13e-4)
- FAM53A: (potential, p 2.64e-5)
- C4BPA: (potential, p 3.90e-6)
- SPON2: (potential, p 9.91e-6)
- PSRC1: (potential, p 2.42e-8)
- COL11A1: (potential, p 3.28e-5)
- TUBA1B (tubulin alpha 1b): (validated, p 1.22e-6)
- TYK2: (potential, p 5.44e-11)
- ASAP3: (potential, p 1.94e-4)
- TSC22D4 (TSC22 domain family member 4): (potential, p 9.55e-4)
- RPL27A: (potential, p 2.80e-5)
- ENSG00000256514: (validated, p 6.40e-6)
- TNFSF12-TNFSF13: (potential, p 2.16e-4)
- PCBP4 (poly(rC) binding protein 4): (potential, p 1.34e-4)
- AGAP5: (potential, p 9.66e-5)
- MCMDC2 (minichromosome maintenance domain containing 2): (potential, p 2.32e-4)
- IFI44: (potential, p 5.08e-5)
- KRT17 (keratin 17): (potential, p 5.19e-6)
- ENSG00000249141: (potential, p 3.17e-4)
- XAGE1A: (potential, p 5.97e-10)
- MUC1: (potential, p 6.35e-4)
- SERPINA5: (potential, p 2.63e-4)
- CXCL2: (potential, p 2.08e-5)
- CEP55: (validated, p 1.09e-9)
- VTN: (potential, p 4.22e-5)
- NUP85: (potential, p 5.72e-4)
- UGT1A8: (validated, p 2.27e-5)
- APOBEC3B: (validated, p 7.06e-4)
- EMILIN1: (potential, p 4.15e-4)
- ASB16: (potential, p 2.61e-4)
- SPATC1L: (potential, p 1.50e-4)
- SAC3D1 (SAC3 domain containing 1): (potential, p 6.04e-8)
- INAFM1: (potential, p 1.25e-4)
- CRABP2: (potential, p 3.54e-8)
- MTFR2: (potential, p 2.84e-5)
- ADRM1: (potential, p 6.08e-6)
- NMU: (potential, p 3.38e-6)
- PTHLH (parathyroid hormone like hormone): (potential, p 1.92e-4)
- SLC2A14: (potential, p 3.62e-7)
- TAGLN2: (potential, p 5.80e-5)
- EPOR: (potential, p 1.87e-4)
- AGAP4: (potential, p 8.33e-7)
- IL6: (potential, p 2.42e-6)
- C21orf58: (validated, p 1.15e-6)
- PSCA: (potential, p 3.38e-5)
- FZD2: (validated, p 6.80e-5)
- PTGER2 (prostaglandin E receptor 2): (potential, p 7.49e-4)
- MYBL2: (validated, p 2.06e-9)
- C1orf122: (validated, p 1.46e-4)
- TP53I13: (potential, p 6.71e-7)
- TUBB2B: (validated, p 7.45e-4)
- CAD: (validated, p 5.72e-9)
- ASPSCR1: (potential, p 8.28e-8)
- SLC4A3: (potential, p 1.56e-7)
- STX1A (syntaxin 1A): (potential, p 4.98e-5)
- BCL2L12: (validated, p 5.91e-8)
- UPK3BL1: (potential, p 2.01e-7)
- MOCOS: (validated, p 2.22e-10)
- MAGOHB: (potential, p 2.99e-8)
- IKBKE: (potential, p 3.30e-6)
- GFUS: (potential, p 1.08e-5)
- LGALS3BP (galectin 3 binding protein): (validated, p 1.67e-4)
- DONSON: (potential, p 1.12e-7)
- AURKC: (potential, p 3.55e-6)
- GRAMD1B: (potential, p 9.44e-4)
- METTL22: (potential, p 6.11e-6)
- FBF1: (potential, p 3.87e-8)
- NPIPA9: (potential, p 1.32e-4)
- HPR: (potential, p 3.95e-6)
- PFN4: (validated, p 3.58e-6)
- WFDC5: (potential, p 3.42e-8)
- ANLN (anillin, actin binding protein): (validated, p 1.38e-4)
- RAD54L: (validated, p 1.13e-5)
- SERPIND1: (potential, p 8.85e-4)
- KRT10: (potential, p 1.34e-4)
- CRELD2: (validated, p 8.60e-4)
- FDCSP: (potential, p 1.52e-5)
- PLTP (phospholipid transfer protein): (validated, p 3.07e-8)
- RCN3: (potential, p 7.65e-5)
- ADAM8: (potential, p 3.37e-8)
- GHRL: (potential, p 3.12e-4)
- CENPK (centromere protein K): (potential, p 2.27e-4)
- STAB1: (potential, p 1.15e-5)
- ENO2: (potential, p 6.20e-4)
- ANKRD10 (ankyrin repeat domain 10): (potential, p 2.24e-4)
- CRYGS: (potential, p 5.37e-10)
- NPIPB15: (validated, p 3.19e-4)
- SLC11A1: (potential, p 7.18e-6)
- H1-4: (potential, p 1.40e-7)
- PABPC1L: (potential, p 1.50e-9)
- SAA4: (potential, p 3.77e-8)
- KDELR3: (validated, p 1.47e-8)
- IGHG2: (potential, p 3.60e-4)
- CLEC2B: (potential, p 4.85e-6)
